Organism: Homo sapiens
Source: Orphanet rare diseases and associated genes

Associated genes (1):
- PTPN14 (protein tyrosine phosphatase non-receptor type 14): disease-causing germline mutation(s) (loss of function), PMID:20826270

Disease: Lymphedema-posterior choanal atresia syndrome
A rare genetic disease characterized by choanal atresia and early onset of lymphedema of the lower extremities. Additional reported features include facial dysmorphism (hypertelorism, broad forehead, smooth philtrum, unilateral low-set ear, and high-arched palate), hypoplastic nipples, and pectus excavatum.
Identifier: ORPHA:99141
Parent terms: is a Nose and cavum anomaly; is a Late-onset primary lymphedema without systemic or visceral involvement; is a Genetic nose and cavum anomaly; is a Rare lymphatic malformation
